Organism: Homo sapiens
Source: Gene Ontology annotations
Aspect: biological process
Evidence codes: IDA direct assay

Genes annotated directly (1):
- CPAP (centrosome assembly and centriole elongation protein): acts upstream of or within, IDA PMID:11003675

GO term: astral microtubule nucleation
The 'de novo' formation of an astral microtubule, in which tubulin heterodimers form metastable oligomeric aggregates, some of which go on to support formation of a complete microtubule.
Identifier: GO:0030954
Parent terms: is a astral microtubule organization; is a microtubule nucleation by microtubule organizing center
